Organism: Homo sapiens
Source: Enrichr library GO Biological Process 2026
Set type: genes annotated to a Gene Ontology biological process
Resource: http://www.geneontology.org/

Genes (16):
RPSA2 RCC1L FAU TFB1M RRP7A ERAL1 MCAT PWP2 NOA1 METTL17 METTL15 RPS28 RPS19 RPSA RPS14 RBFA

Set: Ribosomal Small Subunit Assembly (GO:0000028)
